Organism: Homo sapiens
Source: Harmonizome dataset DGIdb Drug Targets 2026
Set type: drug
Association: protein-drug associations by data aggregation and curation
Measurement: association by data aggregation

Genes (11):
- IGFBP1 (insulin like growth factor binding protein 1)
- PLAT (plasminogen activator, tissue type)
- TSHB (thyroid stimulating hormone subunit beta)
- GSR (glutathione-disulfide reductase)
- LEP (leptin)
- CP (ceruloplasmin)
- NQO1 (NAD(P)H quinone dehydrogenase 1)
- CCND1 (cyclin D1)
- SERPINE1 (serpin family E member 1)
- PRL (prolactin)
- BCL2 (BCL2 apoptosis regulator)

Gene list: ORAL CONTRACEPTIVE
Link: https://dgidb.org/results?searchType=drug&searchTerms=ORAL CONTRACEPTIVE
